microRNA set: lactate transmembrane transport (GO:0035873)
Species: Homo sapiens
Database: miEAA, GO Annotations indirect mature

microRNAs (43):
hsa-miR-2115-5p, hsa-miR-7162-5p, hsa-miR-4728-5p, hsa-miR-4721, hsa-miR-6804-5p, hsa-miR-4464, hsa-miR-6883-5p, hsa-miR-3616-3p, hsa-miR-16-5p, hsa-miR-98-5p, hsa-miR-5693, hsa-miR-3677-5p, hsa-miR-6886-5p, hsa-miR-4519, hsa-miR-516a-3p, hsa-miR-6783-5p, hsa-miR-4729, hsa-miR-6824-5p, hsa-miR-7160-3p, hsa-miR-3074-5p, hsa-miR-4748, hsa-miR-759, hsa-miR-1226-5p, hsa-miR-6727-3p, hsa-miR-4274,
hsa-miR-892c-5p, hsa-miR-873-3p, hsa-miR-506-5p, hsa-miR-6825-5p, hsa-miR-4722-3p, hsa-miR-4423-3p, hsa-miR-6747-3p, hsa-miR-215-5p, hsa-miR-192-5p, hsa-miR-149-3p, hsa-miR-20a-3p, hsa-miR-516b-3p, hsa-miR-4740-3p, hsa-miR-4710, hsa-miR-3135a, hsa-miR-329-5p, hsa-miR-6785-5p, hsa-miR-496
